Organism: Homo sapiens
Source: Harmonizome dataset NURSA Protein Complexes
Set type: protein complex
Association: protein-protein complex associations by identification of protein in complex recovered using IP-MS
Measurement: protein complex by immuno-precipitation followed by mass spectrometry

Genes (42):
- ARK2N (arkadia (RNF111) N-terminal like PKA signaling regulator 2N)
- BAG6 (BAG cochaperone 6)
- CEP290 (centrosomal protein 290)
- CIZ1 (CDKN1A interacting zinc finger protein 1)
- DDX39A (DExD-box helicase 39A)
- DLST (dihydrolipoamide S-succinyltransferase)
- DNAJC4 (DnaJ heat shock protein family (Hsp40) member C4)
- EEF1A1 (eukaryotic translation elongation factor 1 alpha 1)
- EEF1A2 (eukaryotic translation elongation factor 1 alpha 2)
- FLNA (filamin A)
- GET4 (guided entry of tail-anchored proteins factor 4)
- HNRNPU (heterogeneous nuclear ribonucleoprotein U)
- HSPA1B (heat shock protein family A (Hsp70) member 1B)
- HSPA2 (heat shock protein family A (Hsp70) member 2)
- HSPA4 (heat shock protein family A (Hsp70) member 4)
- HSPA5 (heat shock protein family A (Hsp70) member 5)
- HSPA6 (heat shock protein family A (Hsp70) member 6)
- HSPA8 (heat shock protein family A (Hsp70) member 8)
- HSPB1 (heat shock protein family B (small) member 1)
- LRIG1 (leucine rich repeats and immunoglobulin like domains 1)
- MYH9 (myosin heavy chain 9)
- NUCLEOLIN (nucleolin multifunctional protein)
- POLDIP3 (DNA polymerase delta interacting protein 3)
- RBMY1J (RNA binding motif protein Y-linked family 1 member J)
- RPS27A (ribosomal protein S27a)
- SEPTIN10 (septin 10)
- SEPTIN2 (septin 2)
- SEPTIN6 (septin 6)
- SEPTIN7 (septin 7)
- SEPTIN8 (septin 8)
- SEPTIN9 (septin 9)
- SMARCE1 (SWI/SNF related BAF chromatin remodeling complex subunit E1)
- SYNGR1 (synaptogyrin 1)
- TOP2A (DNA topoisomerase II alpha)
- TUBA1C (tubulin alpha 1c)
- TUBA3E (tubulin alpha 3e)
- TUBB (tubulin beta class I)
- TUBB2A (tubulin beta 2A class IIa)
- TUBB4B (tubulin beta 4B class IVb)
- TUBB6 (tubulin beta 6 class V)
- UBA52 (ubiquitin A-52 residue ribosomal protein fusion product 1)
- UBL4A (ubiquitin like 4A)

Set: BL8235 (BAT3)
